intellectual developmental disorder with abnormal behavior, microcephaly, and short stature
Xenopus laevis, Alliance of Genome Resources disease annotations

An autosomal recessive intellectual developmental disorder that is characterized by abnormal behavior, microcephaly, and short stature and that has material basis in homozygous mutation in the PUS7 gene on chromosome 7q22.

Identifier: DOID:0081265
Synonyms: IDDABS; IDDBAS
Parent terms: is a autosomal recessive intellectual developmental disorder; is a microcephaly; is a Dwarfism
Evidence codes: IEA electronic annotation

Associated genes (1):
- pus7.L (pseudouridine synthase 7 L homeolog): implicated via orthology, IEA based on PUS7 (Hsa)
